PMC7443046-PPAR2020-3608315.nxml--PPAR Beta Delta Target Genes PPARA
Homo sapiens, Enrichr library Rummagene transcription factors

Study: PMC7443046
Set type: gene sets mined from supplementary tables of open-access papers
Resource: https://rummagene.com/

Genes (15):
- ANGPTL4 (angiopoietin like 4)
- CDKN1C (cyclin dependent kinase inhibitor 1C)
- FABP4 (fatty acid binding protein 4)
- FOXO1 (forkhead box O1)
- MMP9 (matrix metallopeptidase 9)
- MT-CO2 (mitochondrially encoded cytochrome c oxidase II)
- NANOG (Nanog homeobox)
- NANOGP1 (Nanog homeobox pseudogene 1)
- NANOGP8 (Nanog homeobox retrogene P8)
- PDGFB (platelet derived growth factor subunit B)
- PDK4 (pyruvate dehydrogenase kinase 4)
- SLC2A1 (solute carrier family 2 member 1)
- SRC (SRC proto-oncogene, non-receptor tyrosine kinase)
- VEGFA (vascular endothelial growth factor A)
- WT1 (WT1 transcription factor)
